Organism: Homo sapiens
Source: DGIdb

Targets (5):
- CYP2C19 (cytochrome P450 family 2 subfamily C member 19): DTC
- CYP2D6 (cytochrome P450 family 2 subfamily D member 6 (gene/pseudogene)): DTC
- DRD2 (dopamine receptor D2): inhibitor; GuideToPharmacology
- DRD3 (dopamine receptor D3): inhibitor; GuideToPharmacology
- HTR1A (5-hydroxytryptamine receptor 1A): inhibitor; GuideToPharmacology

Compound: RACLOPRIDE
